Organism: Mus musculus
Source: Enrichr library MGI Mammalian Phenotype 2017
Set type: genes associated with a phenotype

Genes (15):
- Ahi1 (Abelson helper integration site 1)
- Bmi1 (Bmi1 proto-oncogene, polycomb ring finger)
- Cacna1a (calcium channel, voltage-dependent, P/Q type, alpha 1A subunit)
- Cstb (cystatin B)
- Ctnna2 (catenin alpha 2)
- Dab1 (disabled 1)
- Fzd4 (frizzled class receptor 4)
- Kif14 (kinesin family member 14)
- Pura (purine rich element binding protein A)
- Rpgrip1l (Rpgrip1-like)
- Shh (sonic hedgehog signaling molecule)
- Trp53 (transformation related protein 53)
- Zfp423 (zinc finger protein 423)
- Zic1 (zinc finger protein of the cerebellum 1)
- Zic4 (zinc finger protein of the cerebellum 4)

Set: MP:0000851 cerebellum hypoplasia
